lamellar body membrane
Bos taurus, Gene Ontology annotations

The lipid bilayer surrounding a lamellar body. A lamellar body is a membrane-bounded organelle, specialized for the storage and secretion of various substances (surfactant phospholipids, glycoproteins and acid phosphates) which are arranged in the form of tightly packed, concentric, membrane sheets or lamellae. Has some similar properties to, but is distinct from, a lysosome.

Identifier: GO:0097232
Parent terms: is a secretory granule membrane; part of lamellar body
Child terms with annotated genes: alveolar lamellar body membrane (2); epidermal lamellar body membrane (1)
Aspect: cellular component
Evidence codes: IEA electronic annotation

Genes annotated directly (1):
- ABCA3 (ATP binding cassette subfamily A member 3): located in, IEA

Further genes annotated to more specific terms (2):
- ABCA12 (ATP binding cassette subfamily A member 12)
- TMEM63B (transmembrane protein 63B)
